GO term: positive regulation of G protein-coupled receptor signaling pathway
Species: Mus musculus
Database: Gene Ontology annotations
Description: Any process that activates or increases the frequency, rate or extent of G protein-coupled receptor signaling pathway activity.
Identifier: GO:0045745
Synonyms: positive regulation of G protein coupled receptor protein signaling pathway; positive regulation of G protein coupled receptor protein signalling pathway; positive regulation of G-protein coupled receptor protein signaling pathway; positive regulation of G-protein coupled receptor protein signalling pathway; positive regulation of G-protein-coupled receptor protein signaling pathway; positive regulation of G-protein-coupled receptor protein signalling pathway
Parent terms: is a regulation of G protein-coupled receptor signaling pathway; is a positive regulation of signal transduction
Regulates: positively regulates G protein-coupled receptor signaling pathway
Child terms with annotated genes: positive regulation of dopamine receptor signaling pathway (5); positive regulation of adenosine receptor signaling pathway (4); positive regulation of chemokine-mediated signaling pathway (3); positive regulation of adenylate cyclase-activating adrenergic receptor signaling pathway (2); positive regulation of adenylate cyclase-activating G protein-coupled receptor signaling pathway (8); positive regulation of angiotensin-activated signaling pathway (3); positive regulation of phospholipase C-activating G protein-coupled receptor signaling pathway (8); positive regulation of opioid receptor signaling pathway (2)
Aspect: biological process
Evidence codes: IBA biological aspect of ancestor; IDA direct assay; IEA electronic annotation; IMP mutant phenotype; ISO sequence orthology; ISS sequence or structural similarity

Genes annotated directly (18):
- Adora1 (adenosine A1 receptor): involved in, ISO; IEA
- C3 (complement component 3): involved in, ISS; IEA; ISO
- Ccl5 (C-C motif chemokine ligand 5): involved in, IEA; ISO
- Drd2 (dopamine receptor D2): involved in, ISO; IEA
- Fgf8 (fibroblast growth factor 8): acts upstream of or within, IDA PMID:19307307
- Gas2l2 (growth arrest-specific 2 like 2): involved in, IDA PMID:23994616; ISO; IEA
- Gper1 (G protein-coupled estrogen receptor 1): involved in, ISS; IEA; ISO
- Insl5 (insulin-like 5): involved in, IBA
- Klk14 (kallikrein related-peptidase 14): involved in, ISS; ISO
- Nos1 (nitric oxide synthase 1, neuronal): involved in, IEA
- Pde5a (phosphodiesterase 5A, cGMP-specific): involved in, IMP PMID:19127022
- Pde6g (phosphodiesterase 6G, cGMP-specific, rod, gamma): acts upstream of or within, IDA PMID:11502744 | involved in, IBA; IEA
- Pde6h (phosphodiesterase 6H, cGMP-specific, cone, gamma): acts upstream of or within, IDA PMID:11502744 | involved in, IBA; IEA
- Phb1 (prohibitin 1): involved in, IEA; ISO
- Ptgdr2 (prostaglandin D2 receptor 2): acts upstream of or within, IDA PMID:12878180
- Rln3 (relaxin 3): involved in, IBA; IEA
- Slc39a14 (solute carrier family 39 (zinc transporter), member 14): involved in, IMP PMID:21445361
- Tmod2 (tropomodulin 2): acts upstream of or within, IMP PMID:12799133

Genes annotated directly: involved in, ISO (5):
- Klk5 (kallikrein related-peptidase 5)
- Klk6 (kallikrein related-peptidase 6)
- Ece1 (endothelin converting enzyme 1)
- App (amyloid beta precursor protein)
- Myh9 (myosin, heavy polypeptide 9, non-muscle)

Further genes annotated to more specific terms (31):
Acp3, Adam17, Adrb1, Agt, Arrb2, Cav2, Chga, Cntn2, Crhr2, Drd3, Edn1, F2, Gpr27, Grp, Gsk3a, Hif1a, Itgb3, Lrrk2, Mrap, Mrap2, Necab2, Nrxn1, Pkd2, Pomc, Ppp3ca,
Prkca, Prkd1, Prmt5, Rgs2, Trem2, Vps35
